Relations of Homo sapiens KCNJ4 in curated interaction databases, through Pathway Commons

KCNJ4 interacts with APBA1 (HPRD) [PMID 14960569]; BAG1 (BioGRID) [PMID 34428256]; CASK (BioGRID/HPRD) [PMID 11742811, 14960569, 15024025]; CAV3 (BioGRID) [PMID 29326130]; DLG1 (BioGRID/HPRD) [PMID 11181181, 14960569, 15024025]; DLG2 (BioGRID/HPRD) [PMID 11997254]; DLG4 (BioGRID/HPRD) [PMID 10627592, 11997254, 14960569]; DMD (BioGRID) [PMID 15024025]; GNGT2 (BioGRID/HPRD) [PMID 8943291]; GPR35 (IntAct/BioGRID) [PMID 28298427]; IL16 (HPRD) [PMID 10479680]; KCNJ2 (IntAct/HPRD) [PMID 12032359, 32541000]; LIN7A (BioGRID/HPRD) [PMID 14960569]; LIN7B (IntAct/BioGRID) [PMID 11742811]; LIN7C (BioGRID/HPRD) [PMID 14960569, 15024025]; PRKCD (HPRD) [PMID 10206975]; SCRIB (IntAct) [PMID 24550280, 29144123, 30126976]; SNTA1 (BioGRID) [PMID 15024025, 15123239]; TOM1L1 (HPRD) [PMID 11742811].